Organism: Homo sapiens
Source: ChEA3 tissue library, heart
Content: genes co-expressed with the factor in samples of this tissue

Co-expressed genes (299):
GDNF, CDKN2A, TIGAR, CFAP300, RTN4, TXN, EDA2R, AGA, TNFRSF10B, ADTRP, EIF2S2, PPP1R18, PTCHD4, PGRMC2, RABIF, MED10, RGS10, ASPHD2, DDB2, ABHD4, TPBG, ATP6AP2, ANXA2, RALA, CCN1,
TOR1A, SFT2D1, NAT1, SLC35B3, APC2, S100A11, ALG5, COMT, LAMP1, LRRC56, FOXL2, ARF4, DNASE2, SH3BGRL3, SYT1, TM2D2, ANO10, ZMAT3, DCTD, IFITM10, AP3S1, LTB4R2, RAB1A, UBE2Z, GSDME,
TMEM79, NRBF2, GNAQ, CFAP53, BLOC1S2, SEC61B, DKK1, RP11-49K24.6, TNFRSF10C, CBLN3, NMI, BUB3, CCN2, PHLDA3, MYH9, ETHE1, BASP1, RPL13AP20, DENND10, SDF2, CEP15, TMCO1, RPS27L, CPPED1, FN1,
DYNLT4, PAWR, AAGAB, FST, CD63, CDK7, MICAL2, RAB31, PLK3, PXDN, CSGALNACT2, CTD-3199J23.6, ACTN4, SESN2, NABP1, FCHSD1, FYN, FRG1DP, TULP3, PDLIM4, GGACT, PIGV, HSPA5, CMKLR2, AC098614.2,
RNF187, SERPINE1, SYNC, ATP1B3, ANKRA2, DLX1, APOBEC3C, MYL12B, YWHAB, CARS1, ANXA1, RER1, ITGB5, FANK1, RAB13, ARPC3, SPRED3, ADM2, PGM2L1, CAPN2, EI24, ALG2, PI4K2A, CD44, DDR2,
TRPA1, NAGK, TMEM14A, MSC, ERGIC1, BFAR, SEC63, ARHGEF2, TOX2, APMAP, FNBP1, ADPRM, CDKN1A, C11orf24, SMURF2, PRSS23, FAM24B, ORMDL1, ATP6V1H, ERP44, LIMA1, HARBI1, TES, SLC35H1, SARS1,
COL1A1, CDC42EP2, ATG12, KDSR, ATP6V1E2, RAP1GDS1, EXT1, GFPT1, ANXA5, SLC66A3, AIDA, RIPK2, ARF3, GDF15, CKLF, QSOX1, BTBD19, WIPF2, ARHGEF35, ACTN1, SEMA4F, SH3RF1, FRG1BP, SLC25A43, DDIT3,
CDC42EP1, PSG5, TNFRSF10D, SYF2, C12orf75, SPARC, EMC7, UFM1, ACTR2, IKBIP, RNF41, GNL1, GBA1LP, MEA1, OGFOD1, SERP1, FRMD6, PWP1, SGTB, INHBA, GGN, LRP10, CNOT6LP1, CNIH1, EVA1A,
RPL12P16, TRIM25, CHMP5, SWAP70, GPX8, TIMP2, ITGA2, VCF1, TMEM243, RP11-33O4.2, VOPP1, MPZL1, COL8A1, LURAP1L, TAF13, CLSTN1, EIF2AK1, SLC31A1, IFT52, POLR3H, STT3A, EDIL3, EMP3, YIPF2, ALG1,
NUMBL, MOCOS, LRRC8E, ACVR1, NNMT, CKLF-CMTM1, LINC00933, TBL2, GLB1L, ITGB1, AXL, GARS1, GNG12, SNX33, SLC66A1LP, SERPINB8, APH1B, SLC7A11, PRR5L, MMP14, PXDC1, MTHFD2, RPP40, FEZ1, C6orf132,
MSANTD3, PTPN1, STK16, GPRC5A, SERINC2, SPATA9, CD99, PRSS12, GOLPH3L, DOK5, RNF39, NEK6, PHAX, S100A16, SBDSP1, HSF2BP, C8orf76, AFAP1, TBPL1, SLC9D1, FRG1CP, ASB1, ZNF804A, PSMD5, RP11-443P15.2,
ORMDL2, CTBS, MTDH, TMEM267, SPOCK1, TRAPPC3, YIPF5, ELOVL1, JHY, ZBED11, RAB36, VAMP7, DAGLB, GOLGA5, THEM5, RUNX1, TWF1, KDELR2, ZFYVE1, CHIC2, EXT2, PLBD2, COL4A2, CYB561D1

Transcription factor: TBX19 (T-box transcription factor 19)
